16S rRNA (guanine(966)-N(2))-methyltransferase activity
Pseudomonas aeruginosa PAO1, Gene Ontology annotations

Catalysis of the reaction: S-adenosyl-L-methionine + guanosine(966) in 16S rRNA = N(2)-methylguanosine(966) in 16S rRNA + S-adenosyl-L-homocysteine.

Identifier: GO:0052913
Parent terms: is a rRNA (guanine-N2-)-methyltransferase activity
Aspect: molecular function
Evidence codes: IBA biological aspect of ancestor; IEA electronic annotation

Genes annotated directly (1):
- PA0370 (hypothetical protein): enables, IEA; IBA
